# MTHFS

Organism: Homo sapiens
Source: Harmonizome dataset Pathway Commons Protein-Protein Interactions
Set type: interacting protein
Association: protein-protein associations from low-throughput or high-throughput protein-protein interaction data
Measurement: association by data aggregation

5,10-methenyltetrahydrofolate synthetase (5-formyltetrahydrofolate cyclo-ligase). The protein encoded by this gene is an enzyme that catalyzes the conversion of 5-formyltetrahydrofolate to 5,10-methenyltetrahydrofolate, a precursor of reduced folates involved in 1-carbon metabolism. An increased activity of the encoded protein can result in an increased folate turnover rate and folate depletion. Three transcript variants encoding two different isoforms have been found for this gene. [provided by RefSeq, Jun 2011] (NCBI Entrez Gene Database, 10588)

Genes (4):
- HNF4A (hepatocyte nuclear factor 4 alpha)
- TAF1 (TATA-box binding protein associated factor 1)
- TSC22D4 (TSC22 domain family member 4)
- UBC (ubiquitin C)

Link: http://www.ncbi.nlm.nih.gov/gene/10588
